GO term: nuclear lamina
Species: Drosophila melanogaster
Database: Gene Ontology annotations
Description: The fibrous, electron-dense layer lying on the nucleoplasmic side of the inner membrane of a cell nucleus, composed of lamin filaments. The polypeptides of the lamina are thought to be concerned in the dissolution of the nuclear envelope and its re-formation during mitosis. The lamina is composed of lamin A and lamin C filaments cross-linked into an orthogonal lattice, which is attached via lamin B to the inner nuclear membrane through interactions with a lamin B receptor, an IFAP, in the membrane.
Identifier: GO:0005652
Parent terms: is a cellular anatomical structure; part of nuclear envelope; part of nuclear periphery
Child terms with annotated genes: lamin filament (2)
Aspect: cellular component
Evidence codes: EXP inferred from experiment; IBA biological aspect of ancestor; IDA direct assay; IEA electronic annotation; IPI physical interaction

Genes annotated directly (15):
- Rrp4 (Rrp4): located in, IDA PMID:16407406
- Arpc1 (Actin-related protein 2/3 complex, subunit 1): located in, IDA PMID:32503943
- Topors (Topoisomerase I-interacting protein): located in, IDA PMID:16209949; IDA PMID:21900273
- Ski6 (Ski6): located in, IDA PMID:16407406
- Lam (Lamin): is active in, IDA PMID:27402967; IBA | located in, EXP PMID:18723885; IDA PMID:19218438; EXP PMID:21989239; IDA PMID:22393432; 5 more
- Rrp6 (Rrp6): located in, IDA PMID:16407406
- fs(1)Ya (female sterile (1) Young arrest): colocalizes with, IDA PMID:12679383; IPI with Lam PMID:12679383 | located in, IDA PMID:10364432; IDA PMID:8174776
- Arp3 (Actin-related protein 3): located in, IDA PMID:32503943
- Mgtor (Megator): located in, IDA PMID:15356261; IEA
- Haspin (haspin): located in, IDA PMID:32750047; IEA
- Dis3 (Dis3): located in, IDA PMID:16407406
- Su(var)2-10 (Suppressor of variegation 2-10): located in, IDA PMID:11390354
- Rrp42 (Rrp42): located in, IDA PMID:16407406
- LamC (Lamin C): is active in, IDA PMID:27402967; IBA | located in, EXP PMID:15996653; EXP PMID:18723885; EXP PMID:21989239; IDA PMID:32503943; 2 more
- yuri (yuri gagarin): is active in, IBA
